protein stabilization
Escherichia coli K-12, Gene Ontology annotations

Any process involved in maintaining the structure and integrity of a protein and preventing it from degradation or aggregation.

Identifier: GO:0050821
Synonyms: positive regulation of protein stability; protein stabilisation
Parent terms: is a regulation of protein stability
Aspect: biological process
Evidence codes: EXP inferred from experiment; IBA biological aspect of ancestor; IDA direct assay; IEA electronic annotation; IMP mutant phenotype

Genes annotated directly (8):
- exbB (Ton complex subunit ExbB): acts upstream of or within, IMP PMID:7642501
- exbD (Ton complex subunit ExbD): acts upstream of or within, IMP PMID:7642501
- ibpA (small heat shock protein IbpA): involved in, IEA
- ibpB (small heat shock protein IbpB): involved in, IEA
- rseB (anti-sigma factor stabilizing protein RseB): acts upstream of or within, IDA PMID:17360428; IDA PMID:9159522
- skp (periplasmic chaperone Skp): involved in, EXP PMID:10455120; IDA PMID:12509434; IDA PMID:15304217; IDA PMID:23796519; 1 more
- slyD (FKBP-type peptidyl-prolyl cis-trans isomerase SlyD): acts upstream of or within, IMP PMID:17971396
- surA (chaperone SurA): involved in, IMP PMID:21784935; IMP PMID:8626309; IEA
